Compound: PD085417
Species: Homo sapiens
Database: Probes & Drugs

Targets (4):
- CTSK (cathepsin K): biochemical pActivity 8.11
- CTSS (cathepsin S): biochemical pActivity 5.7; cellular pActivity 5.87
- CTSL (cathepsin L): biochemical pActivity 5.43; cellular pActivity 6.5
- CTSB (cathepsin B): biochemical pActivity 5.4; cellular pActivity 5.36
